# T59-Kidney Female 4W

Organism: Rattus norvegicus
Source: Enrichr library MoTrPAC 2023
Set type: genes responding to endurance training in rat tissues
Resource: https://motrpac-data.org/

Up-regulated or higher (5):
- AABR07024139.1
- AABR07046657.1
- Dcun1d2 (defective in cullin neddylation 1 domain containing 2)
- Pak2 (p21 (RAC1) activated kinase 2)
- Slc2a4 (solute carrier family 2 member 4)

Down-regulated or lower (7):
Rnf113a1, Ms4a6bl1, Shank2, Hoxa3, Aspm, Ddx3, Ltb
